Organism: Homo sapiens
Source: ChEA3 tissue library, other lower GI
Content: genes co-expressed with the factor in samples of this tissue

Co-expressed genes (300):
TICAM2, SPIN3, SYCP2, MAK16, ZNF510, SLC22A16, AACSP1, ALKBH8, ZFP69, MAGEE1, NAA16, TAF1A, ATF1, MTFR1, PATE2, MICU3, DTWD1, PDE6C, ERI1, RBAK, TRIM23, ACSS3, WDR35, CCDC83, PABPC5,
ZNF781, GOPC, CATSPERE, INSL4, CALM2P2, ZNF860, EFCAB7, GTF2A1, CRYZP1, RP11-210N13.1, ZNF214, ZNF107, RP13-210D15.8, ZNF624, CTC-493P15.2, BTF3L4, CTD-2623N2.3, ZNF449, FOXD4L5, KATNAL1, TRPC1, AC007000.10, DPY19L2P1, ZBED8, DIMT1,
TTC27, TAS2R20, AC069282.6, CIBAR1, SCRN3, RP11-526D8.11, APLF, ZNF682, ZNF569, KYAT3, CBR4, PSMD12, KIAA1586, VAMP4, ZNF230, ZNF354C, TIGD7, RP3-468K18.6, ZHX1, HAUS6, BEND6, TMEM263, ZNF670, GPR135, ERGIC2,
PRMT6, GLYAT, THNSL1, AC008914.1, SOCS4, GCFC2, MINDY3, CHIC1, WDR44, PPP4R1L, NANP, STAM2, RP11-678L1.1, ORC2, TRMT13, TLCD4-RWDD3, CTD-2062F14.2, TUBE1, FGFR1OP2, SEPTIN14, CARF, NAF1, TAS2R14, RP11-686D22.3, CUL5,
L3MBTL3, IFT80, MAP4K5, KLHL7, RP11-382D8.3, ZNF658B, SPATA31H1, ATG4C, VN1R83P, RP11-611L7.2, TSSK4, TRNT1, RP11-586E1.1, ZBTB33, RBMS1, ZBTB6, RNF146, PARP11, TMX3, CCNJ, GOLT1B, NOXRED1, OSTCP1, GPR85, SLC16A14,
RP11-219A15.1, RP11-814E24.3, RP11-255H23.5, RP11-192M23.1, RBM7, TAFA2, NXT2, SCML2P2, PFN1P2, RP11-474D14.2, SLC25A32, IGIP, BAG4, RP11-724O16.1, ZBTB26, SLFN12, SNRNP48, SAXO6, FKTN, CEP85L, TRUB1, RAB28, MTERF3, QKI, BMI1,
NAP1L5, GULP1, ZNF680, FBXO11, SPATA2P1, AL596220.1, TMEM167A, CDH12P2, PMP2, PARPBP, ARL6, ARL13A, SMIM13, RP11-64D22.1, PIGW, RP3-382I10.7, ZNF614, ZNF175, UBLCP1, BBS10, CDC27, TRIM60P18, ELOCP19, RP11-110I1.5, NAALAD2,
ZDHHC17, ZNF726, LIPI, NUDT13, INTS2, ZNF730, RIMOC1, BNIP3P17, TAF5, TAF9B, GORAB, ELOVL4, OSBPL8, AC008746.5, ZFP28, DDX6, GNPDA2, JMY, PURB, KRABD5, CARNMT1, SLC36A4, TXNDC15, ZFP69B, ASB4,
SLC25A36, OR11A1, PRKD3, AEBP2, VPS26A, MANEA, VN1R81P, ATP6V1G1P7, EPM2AIP1, ZMYM5, ARL14EP, CCDC82, PPP2R5E, TMEM106B, RRH, G2E3, NFYB, DHX36, CLK4, RP11-258C19.4, COPS2, FANCM, PCDHB3, LRCH2, RP11-603J24.9,
FPGT, ETAA1, MASP2, RP11-536L3.4, PPP6C, LYSMD3, RBBP9, ZNF260, C18orf54, ZNF699, MBLAC2, HCFC2, LARP4, ERVFRD-3, FAM120C, ZNF420, RRM2B, PCNP, ZNF709, DZIP1, TAF2, ABCA11P, ATXN1, RIC8B, AC079753.4,
MTX3, AZI2, PCGF6, ZNF195, ZMYM1, TRAPPC6B, SLC68A2P, ZFP2, RP11-29O13.1, RAB11FIP2, RP11-517P14.7, WDR41, GABPA, ZNF181, ORC5, JADE3, PP2D1, ZBED5, SMARCAD1, EIF4EP1, SLC30A6, SLC35A5, ZNF25, RP1-290F12.3, TRAPPC13,
SYN3, PRPS1P2, CTAGE7P, RP11-797H7.1, FAM13B, PDC, RP11-242D8.2, SOHLH2, BNIP3P26, DCUN1D4, ZRANB2, RP11-397J20.1, RANP4, VNN3P, AP1S2, TAS2R10, FAM76B, C9orf153, OR10AE1P, RP11-562I5.2, RP11-30L15.4, RP11-1365D11.1, SUV39H2, PABPC4L, DCBLD2

Transcription factor: CPEB1 (cytoplasmic polyadenylation element binding protein 1)
